Organism: Mus musculus
Source: miEAA, miRPathDB GO Biological process mature

microRNAs (2):
mmu-miR-503-5p, mmu-miR-664-3p

microRNA set: single fertilization
